# G alpha s pathway

Organism: Homo sapiens
Source: Enrichr library BioPlanet 2019
Set type: genes taking part in a curated pathway
Resource: https://tripod.nih.gov/bioplanet/

Genes (120):
ADCY1, ADCY10, ADCY2, ADCY3, ADCY4, ADCY5, ADCY6, ADCY7, ADCY8, ADCY9, ARR3, BRAF, CACNA1C, CACNA1D, CACNA1F, CACNA1S, CNGA1, CNGA2, CNGA3, CNGA4, CNGB1, CNGB3, CREB1, FZD4, GCGR,
GRK1, GRK2, GRK4, GRK5, GRK6, GRK7, MAP2K1, MAP2K2, MAP2K3, MAP2K4, MAP2K5, MAP2K6, MAP3K1, MAP3K2, MAP3K3, MAP3K4, MAP3K5, MAPK1, MAPK10, MAPK11, MAPK12, MAPK13, MAPK14, MAPK15, MAPK3,
MAPK4, MAPK6, MAPK7, MAPK8, MAPK9, PDE10A, PDE11A, PDE12, PDE1A, PDE1B, PDE1C, PDE2A, PDE3A, PDE3B, PDE4A, PDE4B, PDE4C, PDE4D, PDE5A, PDE6A, PDE6B, PDE6C, PDE6D, PDE6G, PDE6H,
PDE7A, PDE7B, PDE8A, PDE8B, PDE9A, PHKA1, PHKA2, PHKB, PHKG1, PHKG2, PRKACA, PRKACB, PRKACG, PYGB, PYGL, PYGM, RAF1, RAP1A, RAP1B, RAPGEF1, RAPGEF3, RAPGEF4, RAPGEF5, RGS1, RGS10,
RGS11, RGS12, RGS13, RGS14, RGS16, RGS17, RGS18, RGS19, RGS2, RGS20, RGS21, RGS22, RGS3, RGS4, RGS5, RGS6, RGS7, RGS8, RGS9, SRC
